Organism: Homo sapiens
Source: ChEA3 tissue library, brain
Content: genes co-expressed with the factor in samples of this tissue

Co-expressed genes (300):
PRRX1, COL14A1, COL5A2, ALX4, ADGRA2, TNMD, COL1A2, EMILIN1, HMCN1, EDNRA, COL25A1, NPR3, SVEP1, ISLR, CD248, IGFBP4, PCOLCE, COL26A1, XPNPEP2, MME, BARX1, CXCL12, NID2, TWIST1, ECEL1,
DDR2, VCAN, COL3A1, COL12A1, COL16A1, FBLN2, NID1, CDH11, DCN, HMX1, ADAMTS2, ADAM33, PRSS56, COL5A1, SIX2, AGTR2, PDGFRB, TMEM100, IGFBP1, COL11A1, COL21A1, RARG, NYNRIN, LAMA4, CFH,
MXRA5, MEGF6, COL23A1, KCTD12, TBC1D2B, SULF2, FBN3, CSPG4, FBN1, IL11RA, C1QTNF8, EMILIN3, SLC22A3, FSTL1, DCHS1, FKBP10, HSPA12B, EHD2, SERTAD4, PEAR1, HOXA10, LRP1, RRBP1, MKX, ABI3BP,
ITGBL1, GLT8D2, P4HB, TWIST2, COL8A2, EFEMP2, ADAMTS10, AQP1, OLFML2B, LAMB2, INSRR, WFIKKN2, COPZ2, FBN2, ADAMTS15, LAMB1, WIF1, CACNA1G, CLIC4, COL1A1, IGFBP2, LTBP4, VGLL2, PRSS12, SIX1,
CALR, MAB21L2, SEMA3F, CDK4, PXDN, FBLN1, SEC61A1, SOSTDC1, PRRX2, TEX36, OLFML1, SNED1, FIBIN, TIMP2, FMOD, SPARC, C1QC, OLFM2, C1QB, SEC61G, ITGB4, MRGPRF, SCARF2, WNT16, DKK2,
POM121L9P, FCGBP, SNAI2, TBX2, KANK2, TIMP3, C1R, EMILIN2, INPPL1, S1PR3, HLA-A, LEPR, LAPTM5, IGFBP5, TTYH3, PCSK9, EGFR, BCAN, SERPINA3, PLPP3, COL20A1, LTBP3, KIF26B, IGSF3, FAT4,
IGFN1, GANAB, COXFA4L2, FLNB, SERPINH1, ASPN, CNTFR, CD74, CCDC80, VEGFA, TBX18, ABCC1, REN, TIMP1, PTK7, C1QA, PTH1R, ADAMTS7, PRKCSH, CLEC3B, IL1R1, LHFPL2, MRC2, OLFML2A, FCGRT,
PPIB, CD86, KDELR2, VEGFD, RP1-300I2.2, DACT1, PLVAP, C1QTNF1, TNRC18, KIRREL1, MAB21L1, COL6A2, OGN, CUL7, MMP23A, FBXL7, TLN1, LAMA2, TRAV26-2, CYP1B1, FCGR3A, MS4A14, CDC42EP5, ADAMTSL1, HLA-DRB1,
ZNF469, SLC7A2, RP11-40H19.1, MARVELD1, TNS1, RHOC, BOC, RP11-495P10.9, MDFI, TGFB3, VASN, TBX15, COL6A3, CHRND, CYBRD1, HOXA11, AEBP1, COL7A1, PLOD1, SLC39A7, PDIA3, GPNMB, PDE3A, LHFPL3, TREM2,
PRSS3P1, AHR, RECK, GFAP, APOC1, BNC2, NUCB1, ISY1-RAB43, LAPTM4A, CHI3L1, LASP1, CEBPD, TGFBR2, CD81, SPP1, BMP1, CHPF2, ARFGAP1, SEPTIN9, H6PD, SSC5D, COL4A2, RPL39, SLC40A1, STAT3,
GRN, ARHGEF1, TRIM47, HLA-C, PAPPA, SMR3B, HLA-DRA, LTBP1, TNS3, MYOD1, SH3PXD2B, P3H3, PLOD3, NUMA1, CD14, SEC24D, GBP2, FAM20C, GALNT2, NOTCH3, NFATC4, IGFBP3, ENG, C1S, ADAMTS9,
CLMP, SGCD, PDE7B, ITGA8, CPZ, RAVER1, FADS2, LAMP1, LAMC1, HDLBP, ZYX, SDC3, PCDHGB2, SYDE1, P3H1, SND1, GJA1, SLC4A2, NTN3, NOTCH2, ABL1, ITM2C, MADCAM1, SELENON, FKBP9

Transcription factor: MEOX2 (mesenchyme homeobox 2)
